# AC430

Organism: Homo sapiens
Source: Probes & Drugs

Targets (10):
- ADORA3 (adenosine A3 receptor): cellular pActivity 7.54
- CYP2C9 (cytochrome P450 family 2 subfamily C member 9): biochemical pActivity 4.82
- CYP1A2 (cytochrome P450 family 1 subfamily A member 2): biochemical pActivity 5.77
- CYP2C19 (cytochrome P450 family 2 subfamily C member 19): biochemical pActivity 4.93
- JAK2 (Janus kinase 2): inhibitor; biochemical pActivity 6.3
- CYP3A4 (cytochrome P450 family 3 subfamily A member 4): biochemical pActivity 4.83
- CYP2C8 (cytochrome P450 family 2 subfamily C member 8): biochemical pActivity 4.57
- TYK2 (tyrosine kinase 2): biochemical pActivity 5.06
- JAK1 (Janus kinase 1): biochemical pActivity 4.82
- JAK3 (Janus kinase 3): biochemical pActivity 4.68
